ZBTB25 (zinc finger and BTB domain containing 25)
Homo sapiens, ChEA3 tissue library, lung

Content: genes co-expressed with the factor in samples of this tissue

Co-expressed genes (300):
ZNF483, TCEANC2, NPFFR1, ZNF891, TAF8, SLC25A45, NKAP, ZNF506, FBXO48, AP1M1, CICP27, FEM1A, CEP43, ZNF556, ACSF3, MTO1, NANOG, RPS6KA5, MMS22L, ZNF527, GSTO2, METTL21A, HELB, A1BG, INTS6,
SCLY, C4orf36, SLC24A4, SLC35E3, ATXN3, ZNF383, SHISA9, TCAF2, ZNF200, NUGGC, ZNF557, HINFP, TCF23, CRYBB2P1, RNFT2, CHST12, EXOSC6, KIR3DX1, SCAND2P, RP11-307A17.2, ZNF793, KIF6, KIN, C15orf40, INO80C,
CRX, RAD51D, ZNF493, HEMK1, XKR4, CLK3, CNR2, TCEANC, HNRNPA1P54, ZNF19, LRRC2, ICA1L, ZNF674, PGBD4, PDE6A, ZNF26, TRMT9B, ZNF568, RPLP0P2, MYO15A, GPALPP1, YIPF4, RP11-10O17.1, CYB5R5, MGAT4C,
PPIAL4G, AGO3, LGI1, CA5A, EFCAB12, SLC25A16, MYH7B, FAM221A, ZNF8, ASB3, KCNB1, CATSPERG, MRPS17P1, TBC1D32, XPNPEP3, MEIOC, RP11-111M22.2, HYKK, CFAP251, ALG11, ALG14, ATP6V0A2, MED9, RP5-1000K24.2, IGHVII-30-43,
YAF2, ARIH1, CFAP92, EYS, RP11-308D16.2, CTC-281F24.3, CYP3A5, MCF2L2, SLC16A10, MTRFR, DPY19L2P2, ZC3H12D, KLHL33, ZKSCAN3, C2CD3, ZNF382, WDPCP, ZBTB8B, LCLAT1, ZNF675, GABPB2, ASPA, EFCAB11, RASGRP3, PEX26,
RP11-192H23.4, TRIM72, ZDHHC15, ZNF562, PCDHA4, PARP15, SPMIP5, MOBP, TRIM73, REL, MAS1, EFCAB3, NIBAN3, CYSLTR1, PKD1L2, ZNF835, ZNF665, RDH16, ZNF7, SFI1, CYB561A3, ACOT11, VPS53, KPNA5, SLC38A9,
ZNF37BP, RP1L1, SFXN2, CCDC30, RP11-586D19.1, ZNF519, AC007040.11, PSPN, ABCA9, CA5B, GSG1, GTF2IP13, MYLK3, CNGB1, CRPPA, C2orf81, TBCK, MORN3, ZNF333, CCDC122, HERC2P8, ATP9B, FBXL20, AC008132.13, C3orf70,
MPV17L, ZNF766, ZNF555, FAM228B, CYB5R4, HAMP, TMEM212, PLXDC1, ZFP14, AP3B2, KCNMB1, THAP6, SULT1B1, HERC2P5, ZNF788P, TMEM182, FAM241A, TTC7B, ZNF445, SLC28A2, RP11-169L17.3, RNF115, FTO, CCDC125, ORC4,
ST8SIA1, RP11-74M13.4, QTMAN, CES3, OPHN1, PGBD2, TMEM45A, GPLD1, OR7D2, PGM5P2, RP11-153M7.3, UNC80, MDM4, ADAMTSL3, OTUD7A, ZNF285, CCDC144A, ERVW-1, HTN1, CFAP54, RP1-76C18.1, CFAP69, SMG1P7, LRRTM4, ZNF850,
SLC14A2, C5AR2, XKR9, GADL1, ZC3H11D, PDZD7, BBS5, ZNF471, ZNF844, STRC, ZNF670-ZNF695, LRRC57, FSIP2, AL023806.1, TSPAN10, GNRHR2, AC008072.1, RP11-566K19.12, KIAA1328, LYRM7, MIPOL1, GYG2P1, C4BPB, SLC27A5, ACSL6,
ORC6, ANKLE1, ODF2L, SPATA6L, GPR137C, BLOC1S6, UTS2B, NOPCHAP1, PAAF1, CLN5, ZNF426, RASEF, SHPRH, CFAP97D1, ZNF284, L2HGDH, KCNC4, RP11-536C10.3, TBC1D8B, NOL9, MORC4, RILPL2, DNAL1, ZNF66, ANKS4B,
APOL4, ORAI2, DDHD1, RGMA, TSLIG3C, AC073333.1, FRK, LDHAL6CP, ADCY2, TPH2, KAT7, CHP2, AAK1, SLC36A2, SSBP2, LRIG2, SCART1, ZNF529, YWHAQP5, ACSM2A, RP11-9J18.1, CDH8, NME7, SLC60A2, LINC02898
